Organism: Homo sapiens
Source: Enrichr library PhenGenI Association 2021
Set type: genes mapped to variants associated with a trait
Resource: https://www.ncbi.nlm.nih.gov/gap/phegeni

Genes (292):
SMAD3, UBLCP1, HLA-C, IGF2-AS, RCAN1, IL12RB2, PSMA6, ELF2P2, HLA-X, CEP76, FUT2, ZDHHC23, RPL34P3, GPSM3, KPNA3, HCG21, ACO1, LOC401478, PRR5L, CRB1, IL13, FNBP1, GMEB2, GRHL3, SBK1,
LCE3B, NKX2-3, SYS1, ZC3H12C, ICAM5, LINC00603, USP49, PAPOLG, RPTN, TNXB, ADCY7, JKAMPP1, UBE2L3, TP63, HRNR, POU2F3, OSTN, LOC102724539, CAVIN1, PRKRA, ZNF365, HCG20, SOCS1, HCG22, PSORS1C2,
R3HCC1L, LARS2, AKAP8P1, HLA-E, HLA-DRB5, KCNH8, CDKAL1, SNAI1, SLC25A38P1, ADO, SRRM1P3, SPRR3, RIGI, RPS26, AGER, RASIP1, RAD23BP1, HLA-DRB9, LCEP4, CAMK2G, BTD, TXNP2, CARINH, PLCL2, REV3L,
RNU4ATAC2P, HLA-DOB, TNIP1, LRRC43, THA1P, PSORS1C3, RPLP0P3, AIMP1P2, DAG1, NCOR1P2, RUNX1-IT1, HLA-DRA, TYK2, FBXL19, OR2W5, SRIP1, PRM3, SPATA2, STX1B, MLXIP, IFIH1, HCG27, TRAF3IP2-AS1, LRRK2, IGF2,
REL, NOTCH4, SLIT3, REL-DT, ERAP1, INS-IGF2, MYT1L, RUNX3, RPL36AP40, LINC00460, NPIPB6, ATG16L1, LCE3D, RPS14P1, LRRC7, SMARCE1P5, IL12B, SOCS3, KIRREL3-AS3, CCHCR1, LINC00892, RPL3P2, NOS2, SNAR-I, CHST8,
TRIM40, PRORP, FYN, ZNF816-ZNF321P, CAST, BLTP1, LOC152225, TRIM31-AS1, HCP5, MTND5P15, KCNH7, HSD3B7, STEAP2-AS1, HNRNPA1P74, HLA-DQB1, IL2RA, TMEM17, IL10, NKD1, RNF114, ELMO1, TMEM50B, COG6, SUOX, HNRNPA1P41,
MICC, LST1, MGMT, SLC45A1, C10orf55, RAP1GAP2, IL21-AS1, CSMD1, RAD50, TMPOP1, ABHD16A, LCE3A, SNORD61, ZGLP1, MUC21, ALDH7A1P4, ZNF816, RNF5, LOC101929507, ZPLD1, PTPRN2, CHCHD4P2, TNF, RPL23AP12, MIR5192,
CS, ADRA1B, MICA, TGM3, C2, MIR138-1, AKAP13, ZPBP2, LOC285626, BHLHE40, IFNLR1, LOC101929072, POLI, LINC00330, TSBP1, TRERNA1, ANO3, MIR548AG1, EXOC2, LOC101927027, ANXA6, LINC01209, ZMIZ1, LCE3E, TNFAIP3,
HLA-DQA2, TSC1, MARK2P11, GPR35, KRT18P4, C1QTNF3, LOC102724748, LINC00993, WASF5P, AGPAT1, CLIC6, MUCL3, PPIAP9, PDE4A, HLA-S, DDR1, MTCL1, PSORS1C1, RPL15P4, ADAM19, MIR1305, IL23R, NFKBIZ, BTF3L4P3, LINC00243,
TNP2, SLC25A28, MIR934, C6orf15, MIR4646, SLC60A2, LURAP1L-AS1, MIR4772, ADGRL2, LURAP1L, PTGER4, SDC4, ATP8A2P1, ERBB3, LDHAP1, TCF19, JAK2, MIR6720, TNFSF15, LOC100996324, RNF145, ABHD5, TRAF3IP2, TRIM15, LOC102723878,
CYTL1, PAK5, ATXN2L, RAB12, RGS6, RPL35P9, RPL7AP18, CARD9, MTCO3P1, SPRR1B, TMEM158, KEAP1, GSDMB, MIR6833, SLC9A4, MUC22, UBBP4, STAT2, ELOA, RSL24D1, HLA-B, CAPZB, LINC01250, FAP, RPL31P43,
RAI14, QTRT1, EBF1, GNL1, PBX2, ERAP2, BTNL2, RUSC2, PHTF1, ETS1, MAPRE1P1, LINC01149, PTPN2, STMN3, DCTD, RPSAP64, ANKRD55

Gene list: Psoriasis
